# Parkinson's disease 7

Organism: Caenorhabditis elegans
Source: Alliance of Genome Resources disease annotations
Evidence codes: IEA electronic annotation

An early-onset Parkinson's disease that has material basis in homozygous or compound heterozygous mutation in the PARK7 gene on chromosome 1p36.

Associated genes (2):
- djr-1.1 (Glutathione-independent glyoxalase DJR-1.1): implicated via orthology, IEA based on DJ-1α (Dme), PARK7 (Hsa), Park7 (Mmu), dj-1β (Dme)
- djr-1.2 (Glutathione-independent glyoxalase DJR-1.2): implicated via orthology, IEA based on DJ-1α (Dme), PARK7 (Hsa), Park7 (Mmu), dj-1β (Dme)

Identifier: DOID:0060370
Synonyms: autosomal recessive early-onset Parkinson's disease 7; autosomal recessive early-onset Parkinson disease 7; PARK7; PARK7-RELATED DISORDERS; Parkinson disease 7
Parent terms: is a autosomal recessive disease; is a early-onset Parkinson's disease
